# keratoconus

Organism: Rattus norvegicus
Source: Rat Genome Database disease ontology annotations
Evidence codes: ISO sequence orthology; ISS sequence or structural similarity

A corneal disease characterized by structural changes within the cornea causing it to thin and change, leading to a protruding conical shape.

Genes annotated directly (21):
- Bdnf (brain-derived neurotrophic factor): ISO PMID:23489213
- Bmp4 (bone morphogenetic protein 4): ISO PMID:19956410
- Cc2d2a (coiled-coil and C2 domain containing 2A): ISO from ClinVar PMID:19574260
- Cntf (ciliary neurotrophic factor): ISO PMID:23489213
- Fga (fibrinogen alpha chain): ISO PMID:24194634
- Flg (filaggrin): onset, ISO PMID:21701148
- Fndc3b (fibronectin type III domain containing 3B): ISO from CTD PMID:23291589
- Foxo1 (forkhead box O1): ISO from CTD PMID:23291589
- Hgf (hepatocyte growth factor): ISO PMID:24416191
- Il1a (interleukin 1 alpha): ISO PMID:19043479
- Il1b (interleukin 1 beta): ISO PMID:23592922
- Il1rn (interleukin 1 receptor antagonist): susceptibility, ISO PMID:23462747
- Kera (keratocan): ISO PMID:11683372
- Mmp2 (matrix metallopeptidase 2): ISO PMID:22580443
- Plod1 (procollagen-lysine, 2-oxoglutarate 5-dioxygenase 1): ISO from ClinVar PMID:25741868
- Pon1 (paraoxonase 1): ISO PMID:23441349 | severity, ISO PMID:24148525
- Ppip5k2 (diphosphoinositol pentakisphosphate kinase 2): ISS from MouseDO
- Slc2a10 (solute carrier family 2 member 10): ISO from ClinVar PMID:17935213
- Tsc1 (TSC complex subunit 1): ISO from ClinVar PMID:25741868
- Vsx1 (visual system homeobox 1): ISO from CTD PMID:11978762
- Xylt2 (xylosyltransferase 2): ISO from ClinVar PMID:26027496

Genes annotated directly: ISO from ClinVar (21):
- Aldh3a1 (aldehyde dehydrogenase 3 family, member A1)
- Col4a1 (collagen type IV alpha 1 chain)
- Col5a2 (collagen type V alpha 2 chain)
- Col5a3 (collagen type V alpha 3 chain)
- Dab2ip (DAB2 interacting protein)
- Dop1b (DOP1 leucine zipper like protein B)
- Eml6 (EMAP like 6)
- Igf1r (insulin-like growth factor 1 receptor)
- Kir3dl1 (killer cell immunoglobulin like receptor, three Ig domains and long cytoplasmic tail 1)
- Lrp6 (LDL receptor related protein 6)
- Muc5ac (mucin 5AC, oligomeric mucus/gel-forming)
- Nbeal2 (neurobeachin-like 2)
- Nf1 (neurofibromin 1)
- Nfatc3 (nuclear factor of activated T-cells 3)
- Pik3cg (phosphatidylinositol-4,5-bisphosphate 3-kinase, catalytic subunit gamma)
- Ppp3cc (protein phosphatase 3 catalytic subunit gamma)
- Ptk6 (protein tyrosine kinase 6)
- Scaper (S-phase cyclin A-associated protein in the ER)
- Tsc22d2 (TSC22 domain family, member 2)
- Ucma (upper zone of growth plate and cartilage matrix associated)
- Vangl1 (VANGL planar cell polarity protein 1)

Further genes annotated to more specific terms (6):
Homer3 Il17b Mir184 Skp1 Tuba3b Zfp469

Identifier: DOID:10126
Synonyms: conical cornea
Parent terms: is a corneal disease
Child terms with annotated genes: EDICT Syndrome (1); Keratoconus 1 (4); Keratoconus 9 (1); Keratoconus 5 (1)
